Organism: Homo sapiens
Source: ChIP-Atlas target genes
Method: ChIP-seq peaks within 1 kb of the transcription start site, averaged over public experiments; at most 1,000 genes are listed

Genes ranked by mean peak score (1000):
NPAS4, XKR7, IQSEC3, MTO1, TTC1, HTR5A, RAB37, TRIM15, CELSR3, CASC3, POLR2J3, CPLX2, KAT8, LOC112694756, L1CAM, RND1, GLRA1, MTRNR2L2, CWC25, RRN3, CHGB, STX16, NDUFS7, BARHL1, INSM2,
HEXA, NUF2, NME1-NME2, NME1, MED23, LAMP1, MTF2, TRIP4, NOL6, EIF2D, TMEM242, IPO4, FRA10AC1, DCP1A, PSMF1, WNT8A, SF3A3, PAXBP1, TBL3, UBE2Q1, AURKAIP1, LRRC59, NEURL2, CTSA, RBBP5,
WASHC2C, PAFAH2, RABGGTA, ITGB3BP, EFCAB7, USPL1, HMGB1, STX18, POLR3E, EPHA10, HEBP2, MTRNR2L8, PDE4A, RANBP3, PYCR2, RMND1, DCPH1, C19orf53, CDK5RAP1, MED21, H4C15, H4C14, GTF2H2C, STAT3, MRPL38,
LRP6, SMARCD2, WASHC2A, ABCC6, RWDD1, STAT6, ZBTB45, SSBP1, INTS12, GSTCD, TEFM, METTL9, MRPL44, RPS7, COPS8, SURF6, RBM42, STX6, MAPK8IP2, COG2, KDM1A, CCDC88A, MCOLN1, ZNF165, DCAF10,
NOL7, NRL, DCAF11, RPL36, CCDC59, PEX3, ADAT2, TACO1, GTF2H2, MRPL40, HIRA, NTSR2, POLG, CPPED1, VPS33A, NDUFS3, KBTBD4, CCNI, MRPL27, EME1, SNRPB, MRPS23, ZKSCAN2, GTF2H3, EIF2B1,
SAR1B, DPY19L4, DSTYK, MRPL39, EXOC2, GTF2H2C_2, MRPS31, SLX9, CCAR2, TRMO, RPS14, PLEKHM3, GOSR2, BRWD1, SNAP25, CIAO3, ZNF576, IRGQ, RBSN, FAM227B, DTWD1, DPP8, ZMPSTE24, AARS2, WDR36,
VTA1, NMBR, AGMAT, FOXJ3, SEC13, SRRM3, KANSL3, TMEM222, MOB4, GTF3C3, SCAND1, RPL37, TOMM22, CCNC, CDIP1, PET117, KDM3A, KAT14, ZER1, WTAP, SOD2, OPA1, KCNB2, HPCA, SUPV3L1,
DUS3L, ZCCHC4, ZNF790, GOLGA3, SF3B6, FAM228B, DRG2, MFF, EFTUD2, DNAAF19, BMS1, NUBP1, RAD54L2, IFT38, PCBP2, IQCH, AAGAB, HEMK2, BLOC1S1, CDIPT, MRPL21, IGHMBP2, NLE1, ZNF461, HECTD1,
BRMS1L, TRIAP1, HDAC2, DDX41, KDM8, TMEM230, MRM3, GLOD4, TIGD1, EIF4E2, XTBD1, SUPT7L, SLC4A1AP, HINT3, ZNF383, NCBP3, WDR11, RPL27, DDX1, ZNF292, PMVK, YARS1, S100PBP, THUMPD1, MAN2C1,
NUP54, LHFPL5, DUS1L, TSNAX, ZC3H6, TMEM101, CCDC92B, RPS3A, PRMT5, IPO13, POLR3B, PARL, SLC24A1, INTS14, SNRPD1, PLD3, C19orf47, ZNF529, TRUB2, COQ4, SETD1A, NOL11, SRCAP, SMG8, LOC730183,
RPL5, HEATR1, SLC35B1, NFE2L2, RPL38, GOT2, AP3S2, EIF2B3, DHX8, BNIP1, DMAP1, DUS2, DDX28, CCDC174, MTFMT, TTLL4, RSPH3, IDH3B, CACYBP, KAT5, HUS1, DOHH, SNX17, SFSWAP, EIF2B4,
WDR70, ZNF721, TM9SF1, PSMD3, PIGG, PCID2, CUL4A, DAGLB, ADPGK, ZNF408, RPS26, ARHGAP1, HPS5, GTF2H1, GDAP1L1, DHDDS, GNB2, SNAP47, JMJD4, ILF3, EXD2, CYCS, THUMPD3, UBOX5, SPNS1,
FASTKD5, SPATS2L, LAMTOR5, NCKAP1L, NOP16, HIGD2A, TSEN54, KMT2D, CASKIN2, ADPRS, TIMM22, SUMF1, MRPS15, IRF9, NECAP2, SLC39A3, RANBP2, RAB5IF, H4C12, CZIB, RBM28, LSG1, TRMT61B, GBA1, RBL1,
MRPL53, EAPP, SLX1B, SLX1A, CAMLG, BOLA2B, BOLA2, KATNA1, THOC3, SUPT3H, MARCHF7, TBC1D19, DHRS4L2, MAPK1IP1L, ANKRD36C, PPIP5K2, LEMD3, GIN1, ZNF425, ZNF398, UBE3B, CDC73, CSTF1, COMMD4, AURKA,
NUS1, PSMC4, FANCD2, ACAD9, NDUFAB1, C17orf75, ZNF593, SPHK2, RPL18, C1orf232, TATDN3, NSL1, VPS25, STAM2, NSFL1C, GFM1, ATG101, DTD2, FUS, TVP23B, TMEM41A, PIK3R3, GINS3, CAPNS1, POLR3F,
MTIF2, DZANK1, ALG1, DNAJB12, WWOX, PDAP1, BUD31, TMEM18, USP15, REXO4, LUC7L2, LRRC37A3, COG7, FITM2, TMEM186, PMM2, DHRS4, CCNL1, C2orf42, ZNF3, NDUFAF1, EIF3C, TRDMT1, NR1H3, ACP2,
ADA, SPRYD7, GSTA4, USP30, DPP9, PLK3, SSNA1, SARAF, NUP153, NOL8, NAT10, DCP1B, CENPP, BOLA2-SMG1P6, ATXN7L2, ANAPC2, ZNF212, DYNLT2, RTTN, RPS15, ERMARD, ZSCAN25, LSR, FAM133B, ENDOV,
SRP68, SLC33A1, TBC1D13, METTL1, EEF1AKMT3, CLTC, SH2B1, KBTBD7, LTV1, MRPS7, GGA3, CHRNB2, AAR2, TNPO3, NAGPA, SKIC2, NELFE, NFYC, ETV4, COX16, PAF1, ALKBH3, DYNC2I1, AGK, BRF2,
ZNF23, ALG10, COMMD1, CCT4, ALG10B, HAGH, FAHD1, ANGPTL6, SLC25A10, S100A13, RABL2B, DHX40, CHTOP, TPRKB, TAB1, ZNF843, RUVBL1, EEFSEC, NOC4L, MPHOSPH10, MCEE, DDX51, LDAH, ATXN2L, RAB11A,
DDX46, WDR74, C6orf89, NCBP2AS2, NCBP2, SMG7, ZNF335, TMEM259, ITFG2, C6orf136, TSPAN10, NPLOC4, LPAR3, RPS29, PKP4, MRPS18C, HELQ, NUDT15, ABT1, ARHGEF1, MDP1, ERCC5, EIF1, COQ10A, CCDC124,
BRPF1, ATP5MC2, WFDC3, TTI2, TP53I3, SMG5, HSPA9, DNTTIP1, CALM2, RAD50, MRPL4, EIF1AD, BANF1, NDUFB7, ABHD17A, ABCA3, PPIL4, COPS7B, ZSCAN12, INO80B, ZNF566, TSSC4, TMEM14B, DRC8, WASHC5,
SIRT4, NSMCE2, UBE2D3, CPN2, RBM45, PSMD9, PPP4R3A, HPD, EIF3CL, TINF2, KCTD9, CDCA2, ZNF391, UBAP2L, LTAP1, SNRPB2, SLC35A1, PRR14, IFNAR1, ATAD3A, SLC25A21, NMNAT1, LZIC, CCDC107, KCTD5,
NUP107, CUL5, CALM1, PMS2, AIMP2, STX4, HSP90AB1, COMMD2, SMIM8, MTERF1, LUC7L, CHMP7, ARIH1, LATS1, CLPB, RNASEH1, PNO1, HIRIP3, CAMKK1, ZC3H10, TTC4, TMEM167B, PRMT2, HEATR5A, SLC25A16,
ROMO1, NFS1, SIRT6, ANKRD24, AJUBA, ARL6IP1, ZSWIM7, ZNF48, ZFP30, TTC19, SPEF2, TFPT, PRPF31, ATG16L1, SLC44A1, DNAJC6, CMTR1, ALDOA, USP32, TPR, SDC4, ODR4, MTG1, PEX39, ZNF260,
VPS26C, RUSF1, ANKRD36, ICE1, GABARAP, RFX1, UNC80, RAD23A, MFAP3, FAM114A2, TAF9, RAD17, PCOTH, MIPEP, CRBN, ASB6, AK6, RPS19, PTPN4, NHLRC1, ZNF571, ZNF540, ZNF219, PSMC5, FTSJ3,
DRC2, ZDHHC6, VTI1A, TSFM, SEC23A, PSMD8, MRTO4, KIZ, HEXIM1, EMC1, ZNF527, IFT56, STK4, SNRPE, RTF2, TRMT6, TDP2, SLC7A6OS, PRMT7, MCM8, ATR, ACOT13, ENOSF1, RTEL1, MUL1,
MRPL55, GOSR1, GALNTL5, MRPL58, UBFD1, SCFD1, MIEN1, EARS2, CHMP4A, CDKL3, USP37, TSN, MRPL12, DDX18, CNOT9, CACTIN, TM2D1, AATF, GMNN, HIPK1, RPL10A, NPPB, FAF1, USP36, TMEM248,
TAF3, PTK6, CEP162, WDR18, TOMM6, PCNA, SDR39U1, RINT1, PRPF6, PALB2, GTF3C5, DCTN5, ZNG1E, ZNG1C, C2CD5, KLHL20, HDAC4, GSPT1, TOR1AIP1, SRSF7, EXOSC6, SRP9, STMN3, FAM53C, CDC25C,
SELENOH, HDDC2, UQCC4, ZNF337, ISG20, ACBD3, PSME3, PA2G4, FMC1-LUC7L2, FMC1, CBLL1, AFG1L, TMEM208, FBXL9P, HAUS5, NSA2, GTF2H4, GFM2, TUBGCP6, TSC1, SEC24A, GFI1B, ZSCAN30, WDR45B, RFXANK,
BORCS8, THAP1, PPIL1, SUDS3, SMN2, SMN1, POLR3D, CAND1, SLC35A3, HES3, CCNG2, CATSPERG, TOP3B, ODC1, IKZF3, HNRNPH2, ZFP14, PGRMC2, TEX19, PRDX1, ESCO1, ZNF233, PARK7, MMP24, ZNF687,
RPS20, MARCHF4, KCNK12, GTF3C6, GPATCH1, CFAP418, WDR62, THAP8, MAZ, DNAJC24, DCDC1, RPL29, NAA20, ZNF181, HEMK1, CYP20A1, CTNNB1, PPP5D1P, CALM3, SCAF11, RPS16, QTRT1, RNPS1, KCTD18, TUFM,
POFUT3, AAAS, UBA52, RPLP1, HNRNPA0, CUL7, USP9X, IFT70A, SMIM26, RARS1, PIGO, ARHGAP19, ZBTB9, TRNAU1AP, HBQ1, GCFC2, EDC3, WDFY1, TBCD, NR1H2, NCOA3, CHEK1, VPS35L, TUBA1B, SRFBP1,
H4C3, FBXO22, COQ7, ARL8B, IMPDH2, DNMT1, CCDC97, RIMOC1, ATP6V0D1, UCHL5, RO60, CTDP1, MVK, SENP1, PNP, PFKM, NOC3L, KNL1, FDXACB1, CFAP68, GOPC, CAAP1, TSEN15, SF3B5, EXO1,
EIF4A3, BIRC5, ZNF428, POLR1H, POLE4, MDM4, MARCHF8, EPRS1, UTP18, RNF187, MBTD1, ZFYVE27, HCFC2, GLT8D2, CENPS-CORT, CENPS, VGF, SLC25A13, HSPE1-MOB4, HSPE1, HSPD1, COPS7A, NDUFB3, HYCC2, UBB,
RRP15, PKIG, ATG7, KPTN, NAGK, CMTR2, CHD1, VAMP4, PHIP, KIF16B, RPL22L1, PHF1, FBXL19, TXNDC15, WHR1, REPS1, GET4, FLCN, DXO, ZFP1, G6PC3, E2F6, CCDC43, ZNF846, VPS52,
SAMD4B, RPS18, NDUFA12, RPTOR, MRTFB, XYLB, UGGT1, TRMT2A, SNRPD3, RANBP1, PMPCB, GUCD1, PSMD6, PCBD2, NUP85, MBTPS2, FBXO4, ERLIN2, DIAPH1, UROS, TUT1, TCF3, SIRT1, GORASP2, FZD1,
BCCIP, RPL15, NKIRAS1, ANKRD13C, ZNF382, VPS29, TTPAL, SECISBP2L, RRP1, RAD9B, NCDN, KIAA0319L, DDX39B, PRORP, PPP2R3C, LMF1, BRIX1, ANK1, SASS6, RMND5A, COA6, ZNF565, ZNF146, SNAPC5, SLC35E2B,
POLR2C, NARF, MRPS35, MRPL10, LRRC46, KDM5A, CCDC77, RBM34, FEM1B, ADK, TARBP2, RAD51AP1, NUCLEOLIN, KICS2, FERRY3, TRAF6, TOB2, RAG1, USP35, PLEKHG2, NBPF1, MTMR9, KCTD21, ATAD2, ZNF286A,
MYH7B, GSS, GPSM3, FBXO31, ZNF180, LNPEP, H4C4, CDK4, SLC12A5, KLHL12, ZNF221, MTHFR, IST1, CLCN6, AHCYL1, ZNF420, UFC1, ELP3, BAG6, ZNF862, RPL22, MMUT, INTS2, ING4, GNE,
ERCC6L2, CENPQ, TARDBP, PAK4, MCAT, COMMD9, YTHDF2, R3HCC1, SLC9B1, ASCC3, ZBTB40, OGDHL, NDUFA2, IK, TIPIN, SYS1, INKA2, DDX20, SEC11A, RIF1, MEMO1, TOX4, RSRP1, RAB2B, METTL21A

Factor: ZNF414 (zinc finger protein 414)
